Organism: Mus musculus
Source: DoRothEA, low-confidence levels D and E
Confidence scale: A (highest, curated) to E (lowest, predicted from motifs or co-expression)

Confidence E, positive mode of regulation (541):
Tmem164, Pdzd2, Tal1, Dennd6a, Eipr1, Bcl2l12, Smim12, Pramel52-ps, Mterf2, Col3a1, Rps18, Zfp462, Aoc3, Gpr6, Csn3, Angptl2, Set, Serpinb1c, Ccl28, Acot11, 4933402J07Rik, Spdye4b, Cylc1, Dusp19, Adamts17,
Rims4, Kif1a, Nkrf, BC061212, Ccl4, Klhl12, Eddm3b, Prkcsh, Pramel5, Btbd3, Mms22l, Syne2, Zfp704, Fam181a, Pramel48, Acsf2, Creg2, Svs3b, Dgcr2, Pdcl2, Gtsf1l, Pramel11, Kel, Kif2b, Tm6sf2,
Crnn, Cck, Gtf2h2, Mettl15, 6030458C11Rik, Dmrt3, Taar8b, Ptprf, Cxcr1, Aff3, Ncor1, Or10a5, Tnfrsf18, Dmac2l, Tnfrsf8, Itgb4, Naaa, Grin3b, Cacng2, Tnfrsf17, Trim39, Raf1, Gabrg1, Slc25a27, Sec14l1,
Zfp169, Mvb12a, Eif3f, Pramel39-ps, Suclg2, Pik3c3, Cyp1a2, Lzts1, Atoh1, Or8b3, Rest, Sorbs2, Ddx27, Actr2, Lrrc75a, Has3, Synpr, Zbbx, Slitrk1, Rpl10l, Gprc5a, Topors, Cd300e, Pttg1ip, Utp6,
Thnsl2, Ankrd34b, Pramel1, Hnrnpc, Ddah1, Pomt1, Nkx2-2, Supt3, Actl9, Pth, Astn2, Htr2c, Dmrt1, Mecp2, Atxn2, Otulin, Ctxn3, Foxg1, Fhip1a, Fzr1, Ccdc125, Spata31d1b, Ntsr2, Pramel13, Lag3,
Tmem72, Pigo, Abhd12b, Frmd8, Fcho2, Spata31d1d, Usp4, Txndc9, Fnip1, Gramd1b, Semg1, Dync2li1, Irak3, Ppp6r2, Ccdc97, Slc4a5, Il19, Cpn1, Stx19, Oog4, Adgrd1, Sash3, Coq10a, Scgb3a2, Uncx,
Svs3a, Arvcf, Slc6a9, Cimip1, Polh, Spindoc, Nxph1, Bcap29, Pramel16, Thrsp, Slamf7, Usp40, C2cd4c, Slc6a2, Cyba, Reln, Tjap1, Siglecg, Spata3, Npr1, St8sia3, Sarm1, Spata31d1a, Sntb2, Il7r,
Vhl, Nrap, Prss51, Apbb2, Etnppl, Gk2, BC080695, Epha10, Rnase6, 4932415D10Rik, Dctn6, Prag1, Cc2d1a, Ank3, P2ry2, Hoxa3, Serpinb1a, Mrtfb, Rbm15b, Pramel12, Apba3, Nasp, Hadha, Rflna, Gad2,
Slc25a51, Cdh4, Dmrtb1, Elk3, C87977, Hs3st4, Cystm1, Garin5b, Cyb5r3, Cldn18, Slc25a24, Celf4, Olfr43, Krtap5-2, Dennd2b, Cntrl, Stat1, Adam2, Slc44a2, Psmd2, Mlh3, Cimip4, Hacd2, Lypd2, Edar,
Samd3, Slc2a5, Zfp692, Myh9, Rbm28, Hsbp1l1, Ccer1, Apoa5, Fam131c, Pkp4, Tmcc2, Traf2, Arhgap27, Wdr86, Adk, Nmi, Proser2, Grb10, Stk3, Gab2, Wdr25, Acsl1, Dlgap3, Adad1, Hepacam,
Odad3, Nap1l5, Cdk2, Wsb2, Spdye4a, Atp13a2, Tnr, Atp9a, Glra3, Garin3, Copa, Ddi1, Krt82, Pramel6, Galnt12, Rps6kb2, Cylc2, Kctd1, Alppl2, Ccdc185, Hivep1, Ocrl, Thsd7a, Nol7, Susd5,
Atraid, Nr2e1, Ugt1a10, Thap1, Strbp, Or8b3b, C130073F10Rik, Or1b1, Taar8c, Cdh18, Tek, Rtbdn, Znrf4, Gtf2f1, D630023F18Rik, Asb18, Spg11, Otx1, Zpbp2, Homer2, Vrk3, Fgd2, Akp3, Slu7, Ptbp2,
Cplx2, Ceacam15, Tmem26, Spink14, Rbmxl2, Apom, Syt9, Kcnip1, Zfp324, Serpinb11, Krtap3-3, AI467606, Zhx3, Dedd, Banf2, Alpi, Kri1, Ccdc18, Nhp2, Foxb1, Pramel14, Thoc5, Cep192, Pabpn1l, Rpusd2,
Dpysl3, Coro1c, Slc11a1, Stk17b, Tmc2, Thoc2, Pcnx2, Tmprss11f, Tsc1, Ksr1, Cnksr1, Fmn2, Csn1s1, Magi3, Oog2, Septin9, Lrrc10, Pramel15, Galnt10, Ube3d, Clk2, Cabin1, Naa60, Synrg, Fyn,
Itgax, Barhl2, Trappc12, Tmem185a, Slc22a1, 1700113H08Rik, Fscb, Tbc1d21, Cst11, Masp2, Gnb5, Spmap2, Gp6, Ttc21a, Mlxipl, Add3, Decr2, Opalin, Cep162, Pdyn, Slc22a6, Ankdd1a, Greb1, Clec9a, Slc30a5,
Nfatc4, Cdhr2, Mpped1, Zfp185, Pramel4, Rasal1, Plb1, Spmip9, Mustn1, Pmel, Pnldc1, Rbp2, Iqgap3, Lhx3, Samm50, Spaca1, Fezf2, Defb36, Ipo11, Naga, Gzmk, Oog3, C87414, Nanos3, Enho,
Crh, Hoxb13, Cacng3, Fgf4, Marchf11, Rassf2, Tex35, Ctdsp1, Hdac6, Gabrg2, Agtpbp1, Brip1, Paqr9, Rcan3, Slc32a1, Cenpi, Lrig1, Pramel7, 4933402N03Rik, Nlgn1, Mllt6, Ugt1a8, Arhgef28, Ppm1j, Nxn,
Ccser2, Dmrtc2, Plp1, Krtap8-1, Htr5a, Tubgcp5, Taar8a, Serpinb1b, Borcs8, Mbl2, Taok2, Adam30, Gabra3, Simc1, Otos, Ripk3, Rab27a, Spaca3, Hectd4, Pax2, Gramd4, Gdf11, Gabra1, Dusp14, Bnip5,
Adcyap1r1, Zfhx2, Usf3, Rapgef6, Slc17a6, Tex55, C87499, Atm, Tnfrsf13c, Hpca, Prkcz, Ceacam9, Pip4k2a, Ppp6r1, Mical2, Kcnk6, Chrm4, Mt4, Cxcr5, Adgrb2, Ppme1, Saa4, Krtap4-7, Pcdhb18, Krtap3-2,
Otx2, Or10a2, Oog1, Sfxn5, Tbc1d14, Apof, Neurod6, Pramel17, Ebf1, Tnpo3, Rreb1, Ccdc74a, Prlr, Pdha2, Atg4d, Ghr, Kif15, Zfp202, Mylpf, Capn2, Urgcp, Snorc, Gria1, Zfp580, Sycp2l,
Slc35d1, Zfp541, Il21r, Ugt1a9, Ankrd45, Fgr, Hapln4, Tmem273, Mesp1, Ca10, Oc90, Zfp661, 4930524B15Rik, Marveld2, Csmd3, Lypd4, Src, C1ql2, Chn2, Olfr403, Katnbl1, Stard8, Ndufaf2, Adtrp, Pramel55,
Adgra1, Xkr7, Six3, Rpl32, Wdr35, Mylk2, Tmem270, Akna, Kansl3, Ddn, Cep89, Trip10, Dhx34, Smyd3, Esrra, Spata31d1c

Transcription factor: Tbr1 (T-box brain transcription factor 1)
